# Cardiac arrest

Organism: Homo sapiens
Source: Enrichr library PheWeb 2019
Set type: genes mapped to variants associated with a trait
Resource: http://pheweb.sph.umich.edu/

Genes (17):
- C16orf95 (chromosome 16 open reading frame 95)
- CTSH (cathepsin H)
- DMRTA1 (DMRT like family A1)
- ENSG00000259060
- GAP43 (growth associated protein 43)
- HELB (DNA helicase B)
- MBNL1 (muscleblind like splicing regulator 1)
- NDRG4 (NDRG family member 4)
- NOVA1 (NOVA alternative splicing regulator 1)
- PSG6 (pregnancy specific beta-1-glycoprotein 6)
- RGS9 (regulator of G protein signaling 9)
- RP11-145E5.5
- SFPQ (splicing factor proline and glutamine rich)
- TNS3 (tensin 3)
- TYW1 (tRNA-yW synthesizing protein 1 homolog)
- WWC2 (WW and C2 domain containing 2)
- ZMYM4 (zinc finger MYM-type containing 4)
